Organism: Homo sapiens
Source: Alliance of Genome Resources disease annotations
Evidence codes: IAGP association of genotype and phenotype; IEA electronic annotation; IEP expression pattern

Associated genes (9):
- EGF (epidermal growth factor): marker, IEP PMID:24119107
- HNRNPA1 (heterogeneous nuclear ribonucleoprotein A1): implicated via orthology, IEA based on Hrb98DE (Dme)
- HNRNPA1L2 (heterogeneous nuclear ribonucleoprotein A1 like 2): implicated via orthology, IEA based on Hrb98DE (Dme)
- HNRNPA1L3 (heterogeneous nuclear ribonucleoprotein A1 like 3): implicated via orthology, IEA based on Hrb98DE (Dme)
- HNRNPA2B1 (heterogeneous nuclear ribonucleoprotein A2/B1): implicated via orthology, IEA based on Hrb98DE (Dme) | implicated, IAGP PMID:23455423
- HNRNPA3 (heterogeneous nuclear ribonucleoprotein A3): implicated via orthology, IEA based on Hrb98DE (Dme)
- PSMC5 (proteasome 26S subunit, ATPase 5): implicated via orthology, IEA based on RPT6 (Sce)
- TNF (tumor necrosis factor): marker, IEP PMID:24119107
- VCP (valosin containing protein): implicated via orthology, IEA based on CDC48 (Sce), TER94 (Dme), Vcp (Mmu)

Further genes annotated to more specific terms (3):
ANXA11, MSI1, MSI2

Disease: inclusion body myopathy with Paget disease of bone and frontotemporal dementia
A syndrome that is characterized by progressive proximal muscle weakness, steolytic bone lesions consistent with Paget disease, and frontotemporal dementia and has material basis in mutation in the valosin containing protein.
Identifier: DOID:0050881
Synonyms: IBMPFD; INCLUSION BODY MYOPATHY WITH EARLY-ONSET PAGET DISEASE AND FRONTOTEMPORAL DEMENTIA; inclusion body myopathy with early-onset Paget disease of bone and-or frontotemporal dementia; inclusion body myopathy with Paget's disease of bone and frontotemporal dementia; Inclusion Body Myopathy with Paget Disease of Bone and-or Frontotemporal Dementia; Lower Motor Neuron Degeneration With Paget-Like Bone Disease
Parent terms: is a limb-girdle muscular dystrophy; is a syndrome; is a inclusion body myositis; is a Paget disease of bone; is a frontotemporal dementia
Child terms with annotated genes: inclusion body myopathy and brain white matter abnormalities (1); inclusion body myopathy with early-onset Paget disease of bone with or without frontotemporal dementia 2 (1); inclusion body myopathy with early-onset Paget disease of bone with or without frontotemporal dementia 1 (1); inclusion body myopathy with early-onset Paget disease of bone with or without frontotemporal dementia 3 (3)
